trachea development (GO:0060438)
Drosophila melanogaster, FlyEnrichr library GO Biological Process GeneRIF

Set type: genes linked to the term through PubMed papers that mention both

Genes (14):
bnl, btl, crb, Egfr, esg, Lk, lov, mod(mdg4), Prp19, serp, sima, spg, tei, tyn
